# Arterial Calcification of Infancy

Organism: Homo sapiens
Source: miEAA, HMDD precursor

microRNAs (1):
hsa-mir-204
